DNA strand elongation involved in mitotic DNA replication
Candida dubliniensis CD36, Gene Ontology annotations

Any DNA strand elongation involved in mitotic cell cycle DNA replication.

Identifier: GO:1902983
Synonyms: DNA strand elongation involved in mitotic cell cycle DNA replication
Parent terms: is a DNA strand elongation involved in nuclear cell cycle DNA replication; is a mitotic cell cycle process; part of mitotic DNA replication
Child terms with annotated genes: mitotic DNA replication lagging strand elongation (2); mitotic DNA replication leading strand elongation (1)
Aspect: biological process
Evidence codes: IEA electronic annotation

Genes annotated directly (3):
- POL2 (DNA polymerase epsilon catalytic subunit): acts upstream of or within, IEA
- PSF1 (DNA replication protein): acts upstream of or within, IEA
- PIF1 (DNA helicase): acts upstream of or within, IEA

Further genes annotated to more specific terms (2):
POL3, POL30
